Organism: Homo sapiens
Source: DisGeNET, curated associations
Class: Disease or Syndrome

Associated genes (17):
- COL13A1 (collagen type XIII alpha 1 chain): score 0.50; CTD, ORPHANET; 1 papers
- LRP4 (LDL receptor related protein 4): score 0.50; CTD, ORPHANET; 1 papers
- AGRN (agrin): score 0.50; CTD, ORPHANET; 2 papers
- CHRNB1 (cholinergic receptor nicotinic beta 1 subunit): score 0.30; CTD; 0 papers
- CHRND (cholinergic receptor nicotinic delta subunit): score 0.30; CTD; 0 papers
- CHRNG (cholinergic receptor nicotinic gamma subunit): score 0.30; CTD; 1 papers
- DPAGT1 (dolichyl-phosphate N-acetylglucosaminephosphotransferase 1): score 0.30; CTD; 0 papers
- GFPT1 (glutamine--fructose-6-phosphate transaminase 1): score 0.30; CTD; 1 papers
- SCN4A (sodium voltage-gated channel alpha subunit 4): score 0.30; CTD; 1 papers
- SLC18A3 (solute carrier family 18 member A3): score 0.30; CTD; 0 papers
- SNAP25 (synaptosome associated protein 25): score 0.30; CTD; 0 papers
- PREPL (prolyl endopeptidase like): score 0.30; CTD; 0 papers
- SLC5A7 (solute carrier family 5 member 7): score 0.30; CTD; 0 papers
- ALG2 (ALG2 alpha-1,3/1,6-mannosyltransferase): score 0.30; CTD; 0 papers
- SYT2 (synaptotagmin 2): score 0.30; CTD; 0 papers
- ALG14 (ALG14 UDP-N-acetylglucosaminyltransferase subunit): score 0.30; CTD; 0 papers
- AK9 (adenylate kinase 9): score 0.30; ORPHANET; 1 papers

Disease: Congenital Myasthenic Syndromes, Postsynaptic
UMLS: C0751883
